SATB2 (SATB homeobox 2)
Homo sapiens, ChEA3 tissue library, circulatory

Content: genes co-expressed with the factor in samples of this tissue

Co-expressed genes (300):
SLC39A6, CLDN12, TTC8, DEPDC7, LPAR1, BBOF1, DNAI3, PDGFC, FAS, FAP, OPN1SW, CPS1, EDA2R, HFE, TOM1L1, HEPH, CCDC89, DSEL, RAB23, AKT2, ATP13A3, APPL2, URI1, SAR1A, DPP4,
RP11-43F13.1, TVP23B, AC090094.1, PAK3, GLIPR1, MAP9, CA12, RP11-366M4.11, SEMA3C, LNPK, SHOX2, HLCS, EGFR, TAF12, BRSK1, DNAJC25, TCP11L1, MID1IP1, TUSC3, JKAMP, TPBG, SEC22B, SSX2IP, FUT8, ANKMY2,
RMDN2, STC1, CCDC136, FKBP9, CALU, SNX24, KLHL27, RHBDD1, UST, DDR2, POPDC3, AP4E1, MAP1A, RARS2, HDDC2, NPR3, SPA17, PIGK, DARS1, CLMP, TXNDC15, SIPA1L1, SCG5, NPTN, RPGRIP1L,
TMEM117, PDGFRA, SLC66A1LP, UMAD1, KIZ, ALDH1L2, PAPPA, COPS7A, NIF3L1, COL6A3, LGR4, PRRX1, PID1, BICC1, ASPH, TWIST1, TGFBI, NR3C1, B4GALT4, IFT57, CMTM4, LRRC15, PIP4P2, FST, ZKSCAN8P1,
MBOAT2, SLC6A15, AMZ2, LRRC17, UGGT2, SLC22A15, LL22NC03-80A10.6, ITM2C, LRP12, ZNF239, DLG5, ADH5, LARP6, MYH15, COL1A2, CXCL6, CAPRIN2, DNAJC1, DIPK1A, SLC39A11, ALDH3B1, TRMT11, NIT2, NTNG2, SLC9A7,
SCFD1, IRS1, HSD11B1, UGCG, NEK7, FBN1, AC016577.1, STAMBP, TMEM267, ENOX1, RP11-397J20.1, MAPDA, ANXA7, ATP2C1, NKIRAS1, CDH2, P4HA1, TIMM8AP1, DYNC2H1, ANKRD31, STAMBPL1, NHS, ASB1, PTGFR, C10orf90,
ZIK1, LRRC49, ABCA1, MYO1B, FAT1, PPM1AP1, OSMR, PRR16, ARSK, SBDSP1, AKAP7, CD68, PAPPA2, SOWAHC, ADAM9, HDHD2, ANKRD13A, FER1L6, MYH13, DCBLD2, NDUFS4, DYNLT3, AGA, SEMA3E, CTSK,
RDH5, ARHGEF25, GREM1, ERLEC1, C3orf18, CD44, CLCC1, ARNT2, ZNF558, EPS8L2, ARL1, MILR1, RP11-29H23.5, TRIM61, FAM168A, ADAM12, B3GNT9, ACO1, PGRMC1, FGF2, DYNC2LI1, STK39, TTC12, DLG3, SS18,
CNIH3, PDXK, STAM2, EIF5A2, GTF2H5, ACBD3, ORC3, MINDY3, MEIS3, CDK14, SGCE, ADGRF4, SPIN3, LAMC1, TRIM32, TMCO1, PIP4K2C, SGPP1, FRS2, ACOX2, ROBO1, LGALS3BP, GALNT5, DCAF6, TIMMDC1,
RIDA, LRRC8E, OSCP1, SCG2, ZBED11, LIMA1, AADAT, REXO2, OSTM1, PANX1, GOLT1B, ANGPT1, RNF20, FAM114A1, OSBPL2, MOSPD1, WIPI1, ELMOD2, LURAP1L, YAP1, FAM218A, HEATR6, NDFIP2, GLT8D2, PRICKLE2,
THBS2, AC098614.2, ARHGEF40, MAP4K3, P4HA2, BAG2, ZNF23, ZHX3, CBR1, FGF7, PTER, DERL1, C22orf46P, NUDT12, GXYLT2, ANXA8L1, MSANTD4, EXT2, LACC1, THG1L, RP11-65B7.2, SH2D4A, RPL23AP82, CAP2, RNLS,
SERINC3, RAB3B, LNP1, THUMPD3, ASAH2B, LRRIQ1, MMP3, CFAP43, CLIP4, ADAMTS12, ZMPSTE24, TMEM138, EPDR1, PRKG1, OPTN, CPED1, ADD3, BMPR1A, C1S, RSU1, TMEM132B, DEPTOR, SYNC, FAM3C2P, COQ10B
